virus coreceptor activity (GO:0120274)
Homo sapiens, miEAA, GO Annotations indirect mature

microRNAs (1):
hsa-miR-7-5p
